Organism: Homo sapiens
Source: Enrichr library Rummagene kinases
Set type: gene sets mined from supplementary tables of open-access papers
Resource: https://rummagene.com/

Genes (37):
PTBP2 SLC23A1 ZFP36L1 PDS5B PROK2 SLC25A28 ERCC3 POLA2 COX5A GLA GP2 TAP1 PDHB ELOVL6 GP1BA HCLS1 ATP1A3 RASGRP1 HELZ2 TFRC FGF2 PTK2B CDK13 PGM2 BDKRB2
RFC4 NLRP3 UBE2D3 FRK IL6ST ODC1 VDAC2 EBP SHMT2 H2AX CAVIN3 TIAM1

Set: PMC8724844-bt-30-1-98-supple2.xlsx-Hallmark pathways-SGK1 SGK1
Study: PMC8724844
